Organism: Mus musculus
Source: Alliance of Genome Resources disease annotations
Evidence codes: IEA electronic annotation

Associated genes (2):
- Cdkn2a (cyclin dependent kinase inhibitor 2A): implicated via orthology, IEA based on CDKN2A (Hsa)
- Cdkn2b (cyclin dependent kinase inhibitor 2B): implicated via orthology, IEA based on CDKN2A (Hsa)

Disease: melanoma and neural system tumor syndrome
A syndrome characterized by predisposition to cutaneous melanoma and neural tumor (typically astrocytomas) development that has material basis in heterozygous mutation in the CDKN2A gene on chromosome 9p21.3.
Identifier: DOID:0111511
Synonyms: cutaneous malignant melanoma and cerebral astrocytoma; melanoma-astrocytoma syndrome
Parent terms: is a autosomal dominant disease; is a melanoma; is a syndrome; is a malignant astrocytoma
